HOXC11
Homo sapiens, Harmonizome dataset Pathway Commons Protein-Protein Interactions

homeobox C11. This gene belongs to the homeobox family of genes. The homeobox genes encode a highly conserved family of transcription factors that play an important role in morphogenesis in all multicellular organisms. Mammals possess four similar homeobox gene clusters, HOXA, HOXB, HOXC and HOXD, which are located on different chromosomes and consist of 9 to 11 genes arranged in tandem. This gene is one of several homeobox HOXC genes located in a cluster on chromosome 12. The product of this gene binds to a promoter element of the lactase-phlorizin hydrolase. It also may play a role in early intestinal development. An alternatively spliced variant encoding a shorter isoform has been described but its full-length nature has not been determined. [provided by RefSeq, Jul 2008] (NCBI Entrez Gene Database, 3227)

Link: http://www.ncbi.nlm.nih.gov/gene/3227
Set type: interacting protein
Association: protein-protein associations from low-throughput or high-throughput protein-protein interaction data
Measurement: association by data aggregation

Genes (13):
CD2AP, ELAVL1, GTF2A1L, GTF2H1, HDAC5, HTT, IRF4, MEIS1, SMAD3, SOX8, SP1, STAT3, TBX21
